Organism: Homo sapiens
Source: Enrichr library Rare Diseases AutoRIF ARCHS4 Predictions
Set type: genes associated with a disease
Resource: https://amp.pharm.mssm.edu/geneshot/

Genes (200):
ABL1 ACIN1 ACTN4 ADAM15 AKT1 AKT1S1 ANAPC2 ANKRD52 AP3D1 APH1A ARFGAP1 ATAD3A ATN1 ATP2A2 ATXN2L BAG6 BCAR1 BLTP2 BSG BTBD2 CAPNS1 CARM1 CCAR2 CDC37 CDC42BPB
CDC42EP1 CDK16 CDK2 CENPB CEP170B CHERP CHTF18 CIC CIZ1 CLCN7 CLPTM1 CLUH CNOT3 CPSF1 CPSF7 DAG1 DCAF15 DDX54 DHX37 DLST DNM2 DVL1 DVL3 E2F1 EEF2
EIF3B EIF3C EIF4G1 EPHB4 ERF ESRRA FASTK FBXL19 FGFRL1 FLII FOXM1 FUS GALNT2 GANAB GATAD2A GBF1 GCN1 GIPC1 GTF2H4 GTF3C1 HCFC1 HDGF HDLBP HMG20B HMGXB3
HNRNPL HNRNPUL1 HUWE1 ICMT ILF3 INCENP INF2 INPPL1 INTS1 IRAK1 ISOC2 KAT2A KDM5C KHSRP KIF1C KIFC1 LARP1 LMNB2 LONP1 LRP5 LRRC59 LZTS2 MAST2 MAZ MFN2
MGAT4B MLEC MOGS MPRIP MTA1 MTOR MYBBP1A MYO1C NACC1 NCAPD2 NCOR2 NELFB NEURL4 NFE2L1 NOC2L NOP9 NPLOC4 NSD2 OGDH PABPC4 PACSIN3 PCNX3 PES1 PHRF1 PIEZO1
PKD1P1 PKM PLCB3 PLXNB2 POLD1 POLRMT POM121 PPP5C PRKCSH PRPF19 PRPF8 PRR12 PRRC2A PRRC2B PSMD3 PTBP1 PTPA PTPN23 PTPRU RAD23B RAI1 RANGAP1 REPIN1 REXO1 RUSF1
SBF1 SCAF1 SCRIB SEC16A SEC61A1 SELENON SENP3 SF3A2 SH3GLB2 SLC2A4RG SLC39A7 SLC4A2 SMARCD1 SMG5 SMPD4 SNRNP200 SNRNP70 SRCAP SRRM2 SRRT SSRP1 STRN4 SUPT5H SUPT6H SYMPK
SZRD1 TAF15 TAOK2 TBC1D16 TBC1D9B TMEM201 TMEM259 TRAF7 TRIM28 TSPAN9 U2AF2 UBA1 UBE3C UBQLN4 UBR4 UPF1 USP5 VARS1 WDR5 XAB2 ZC3H7B ZDHHC5 ZNF598 ZNF768 ZNF865

Gene set: Cataract posterior polar 5
